Organism: Danio rerio
Source: Gene Ontology annotations
Aspect: biological process
Further genes annotated only to more specific terms: 515
Evidence codes: IEA electronic annotation; ISS sequence or structural similarity

Genes annotated directly (1):
- lhx1a (LIM homeobox 1a): involved in, ISS

Genes annotated directly: involved in, IEA (15):
sned1 prox1a fat3b efnb2a egr2b cdh5 sall1b dld notch1a ephb4a dlc ephb4b egr1 sall3b fat3a

GO term: anatomical structure formation involved in morphogenesis
The developmental process pertaining to the initial formation of an anatomical structure from unspecified parts. This process begins with the specific processes that contribute to the appearance of the discrete structure and ends when the structural rudiment is recognizable. An anatomical structure is any biological entity that occupies space and is distinguished from its surroundings. Anatomical structures can be macroscopic such as a carpel, or microscopic such as an acrosome.
Identifier: GO:0048646
Synonyms: formation of an anatomical structure involved in morphogenesis
Parent terms: is a developmental process; part of anatomical structure morphogenesis
Child terms with annotated genes: angiogenesis (172); formation of primary germ layer (36); somitogenesis (60); lymphangiogenesis (26); heart valve formation (5); cardiac chamber formation (3); endocardial cushion formation (2); heart rudiment formation (7); optic vesicle formation (2); optic cup formation involved in camera-type eye development (1); cellularization (1); retina layer formation (38); cellular component assembly involved in morphogenesis (74); neural rod formation (1); neural keel formation (1); notochord formation (3); neural crest formation (10); prechordal plate formation (5); floor plate formation (9); central nervous system formation (3); hindbrain formation (3); cerebellum formation (1); rhombomere formation (11); cranial nerve formation (7); cerebellar granular layer formation (4); cerebellar Purkinje cell layer formation (5); cerebellar cortex formation (8); neural plate formation (1); platelet formation (2); otolith formation (13); tube formation (58); selective angioblast sprouting (2); tendon formation (5); animal organ formation (20); formation of anatomical boundary (11); Spemann organizer formation (8); limb bud formation (1); endocardium formation (1); trabecula formation (2); ectodermal placode formation (22); embryonic camera-type eye formation (27); taste bud formation (3); kidney rudiment formation (4); renal vesicle formation (1); primitive streak formation (1); anterior neural plate formation (1); amelogenesis (1); dentinogenesis (1); angiogenic sprout fusion (2)
